Organism: Homo sapiens
Source: Harmonizome dataset DrugBank Drug Targets
Set type: drug
Association: protein-drug associations by manual literature curation
Measurement: association by literature curation

Genes (14):
ABCC10, CYP2D6, CYP3A4, PDE5A, CYP3A5, ABCC5, CYP2E1, PDE6H, ABCC4, CYP1A1, PDE6G, CYP2C9, CYP3A7, CYP2C19

Gene set: Sildenafil
Link: http://www.drugbank.ca/drugs/DB00203
